Phenotype: decreased cytoplasmic translational initiation during cellular response to oxidative stress
Species: Schizosaccharomyces pombe
Database: PomBase single-locus phenotype annotations
Description: A cellular process phenotype observed in the vegetative growth phase of the life cycle in which the occurrence of translational initiation in the cytoplasm is decreased during a cellular response to oxidative stress.
Identifier: FYPO:0006230
Synonyms: decreased cytoplasmic translation initiation during cellular response to oxidative stress; decreased cytoplasmic translational initiation during cellular response to oxidative stress during vegetative growth; decreased cytoplasmic translational initiation during oxidative stress response; reduced cytoplasmic translational initiation during cellular response to oxidative stress
Parent terms: is a decreased cytoplasmic translational initiation

Genes whose perturbation gives this phenotype (2):
- wis1 (mitogen-activated protein kinase kinase Wis1): wis1delta (deletion, Other) PMID:16278445
- sty1 (mitogen-activated protein kinase Sty1): spc1-M13 (unknown, Not assayed or wild type, Other) PMID:16278445
